Organism: Homo sapiens
Source: Probes & Drugs

Targets (4):
- PABPC1 (poly(A) binding protein cytoplasmic 1): biochemical pActivity 4.62
- EIF4H (eukaryotic translation initiation factor 4H): biochemical pActivity 4.99
- POLB (DNA polymerase beta): biochemical pActivity 6.4
- TGR: biochemical pActivity 4.3

Compound: PD229991
